# PMC8432812-pone.0257084.s003.xlsx-Up And Down Regulated-UpInCluster1

Organism: Homo sapiens
Source: Enrichr library Rummagene signatures
Set type: gene sets mined from supplementary tables of open-access papers
Resource: https://rummagene.com/

Labelled up (56):
- ATM (ATM serine/threonine kinase)
- BRAF (B-Raf proto-oncogene, serine/threonine kinase)
- TSC1 (TSC complex subunit 1)
- GATA3 (GATA binding protein 3)
- RBM15 (RNA binding motif protein 15)
- ERBB2 (erb-b2 receptor tyrosine kinase 2)
- SYK (spleen associated tyrosine kinase)
- PRKCA (protein kinase C alpha)
- TSC2 (TSC complex subunit 2)
- TUBA1B (tubulin alpha 1b)
- GAB4 (GRB2 associated binding protein family member 4)
- EPPK1 (epiplakin 1)
- EEF2K (eukaryotic elongation factor 2 kinase)
- ADAR (adenosine deaminase RNA specific)
- COG3 (component of oligomeric golgi complex 3)
- ACACA (acetyl-CoA carboxylase alpha)
- MTOR (mechanistic target of rapamycin kinase)
- CHEK1 (checkpoint kinase 1)
- SQSTM1 (sequestosome 1)
- PTEN (phosphatase and tensin homolog)
- PXN (paxillin)
- KDR (kinase insert domain receptor)
- JAK2 (Janus kinase 2)
- EIF4G1 (eukaryotic translation initiation factor 4 gamma 1)
- TP53BP1 (tumor protein p53 binding protein 1)
- ERCC1 (ERCC excision repair 1, endonuclease non-catalytic subunit)
- ARID1A (AT-rich interaction domain 1A)
- MSH2 (mutS homolog 2)
- ERBB3 (erb-b2 receptor tyrosine kinase 3)
- XRCC5 (X-ray repair cross complementing 5)
- CLDN7 (claudin 7)
- BECN1 (beclin 1)
- PARP1 (poly(ADP-ribose) polymerase 1)
- CTNNA1 (catenin alpha 1)
- GAB2 (GRB2 associated binding protein 2)
- RPS6 (ribosomal protein S6)
- DVL3 (dishevelled segment polarity protein 3)
- CASP9 (caspase 9)
- MAPK9 (mitogen-activated protein kinase 9)
- RPS6KB1 (ribosomal protein S6 kinase B1)
- INPP4B (inositol polyphosphate-4-phosphatase type II B)
- RPS6KA1 (ribosomal protein S6 kinase A1)
- CDH1 (cadherin 1)
- PDCD4 (programmed cell death 4)
- AKT1 (AKT serine/threonine kinase 1)
- CTNNB1 (catenin beta 1)
- BRD4 (bromodomain containing 4)
- PIK3R1 (phosphoinositide-3-kinase regulatory subunit 1)
- BIRC2 (baculoviral IAP repeat containing 2)
- MSH6 (mutS homolog 6)
- IGFBP2 (insulin like growth factor binding protein 2)
- BAP1 (BRCA1 associated deubiquitinase 1)
- CHEK2 (checkpoint kinase 2)
- MAP2K1 (mitogen-activated protein kinase kinase 1)
- RAB25 (RAB25, member RAS oncogene family)
- STAT5A (signal transducer and activator of transcription 5A)

Study: PMC8432812
